Organism: Homo sapiens
Source: Harmonizome dataset COMPARTMENTS Text-mining Protein Localization Evidence Scores
Set type: cellular component
Association: protein-cellular component associations from automated text-mining of biomedical literature
Measurement: association by text-mining

Genes (47):
NFYB, TLR5, HAP1, SUSD4, CRISP1, KCMF1, FEM1B, WRNIP1, CLPX, EXOSC5, HSPA9, IDI1, GLRA1, SRM, CLPP, IL9, GALE, GPR162, YJU2B, NAIP, DMTN, KLK7, NLRC4, CXCL8, CYCS,
DNAH8, MPIG6B, LAP3, ARSH, HSPD1, INHA, HBD, ATP12A, ATP4A, CD79A, SOCS3, PGK1, SERPINA4, HBB, FLII, CTRL, ANPEP, CA2, G6PD, ELANE, CD40LG, CD4

Gene set: bacterial-type flagellum part
Any constituent part of flagellum, a 20 nm diameter filament composed of subunits of flagellin driven passively at its base by a motor powered by the transmembrane proton potential. Examples of this component are found in bacterial species. (Gene Ontology, GO_0044461)
